Organism: Homo sapiens
Source: Enrichr library Rare Diseases GeneRIF Gene Lists
Set type: genes associated with a disease
Resource: https://www.ncbi.nlm.nih.gov/gene/about-generif

Genes (249):
ACTA2, ADIPOQ, ADORA2A, ADRB2, AHR, AKT1, ALK, ANGPTL2, ANKRD26, APC, APOE, APP, AQP2, AQP4, ARMS2, ATP7A, AVPR2, BCL2, BCL2L11, BMI1, C1QTNF1, C4B, C5AR1, C9, CAV1,
CBX4, CCN2, CCR2, CD101, CD274, CD38, CD44, CD9, CDH1, CDO1, CHI3L1, CMA1, CMYA5, CNNM4, CNTN4, COL17A1, COL3A1, CPB2, CRP, CSF2, CTLA4, CTSK, CXCL12, CXCL8, CXCR4,
CYBB, CYP21A2, DISC1, DLG1, DLG4, EBAG9, EFNA1, EFNB1, EGFR, ENPP2, EPB41L3, EPHA2, ERBB2, EZH2, FABP3, FABP5, FABP7, FAS, FCGR2B, FCRL3, FGFR2, FLT3, FOXO3, FOXP3, FTO,
FUS, FUT2, GABRA1, GATA1, GATA2, GC, GCNT1, GLA, GPHN, H2AZ1, HBA1, HIF1A, HLA-A, HLA-B, HLA-C, HLA-DQA1, HLA-DQB1, HLA-DRB1, HMOX1, HOPX, HRAS, HSPA1A, HSPA1B, HSPA1L, HSPA4,
HTRA1, ICOS, IFITM1, IGF1R, IL10, IL11RA, IL13, IL1A, IL1B, IL2, IL6, IMPA2, ING1, IRF5, ITLN1, KDM1A, KIT, KLF5, KLHL3, KRAS, LECT2, LGALS3BP, LONP1, MAGI2, MAPT,
MBL2, MED12, MICA, MICB, MIR122, MIR125B1, MIR125B2, MIR21, MIR29A, MPO, MRE11, MST1R, MTHFR, MUC5AC, MYC, MYH11, NEDD4, NFKB1, NKX2-1, NOS3, NOTCH1, NPM1, NPPA, NPPB, NR0B2,
NR5A2, NRAS, NUCKS1, NUMB, P2RY12, PADI4, PAG1, PARK7, PCNT, PDCD1, PDCD1LG2, PDGFRA, PDGFRB, PDPN, PECAM1, PLG, PLOD1, PLXNA2, POU2AF1, POU3F4, POU5F1, PPIA, PRAME, PRKACA, PRKCB,
PRKCG, PRKN, PRTN3, PRUNE1, PTAFR, PTEN, PTP4A3, PTPN11, RAB5A, RAB7A, RABGEF1, REG4, RIGI, RNF213, ROCK1, RP1L1, RUNX1, S100A4, SBSN, SCARA5, SCN1A, SCN2A, SELENOP, SERPINH1, SIAH1,
SIRT1, SLC22A12, SLC25A13, SLC2A10, SLC7A11, SMAD4, SMPD1, SNCA, SNCAIP, SPI1, SPP1, STC2, TBX21, TERT, TF, TGFB1, TGFBR2, TGM2, THPO, TLR3, TLR4, TLR9, TNF, TNFAIP1, TNFAIP3,
TNFSF15, TNIP1, TOP2A, TOP2B, TP53, TPSAB1, TREX1, TRPV6, TXNRD1, TYK2, UCHL1, USP46, VASH1, VCAN, VDAC1, VDR, VEGFA, VPS4A, WAS, WNK4, WT1, XAGE1A, YWHAH, ZNF365

Gene list: Kikuchi disease
